Organism: Homo sapiens
Source: ChEA3 tissue library, hematopoietic
Content: genes co-expressed with the factor in samples of this tissue

Co-expressed genes (300):
RP11-474L11.5, RP11-214K3.5, IGHV3-65, RP13-15M17.1, OR2R1P, AC103563.5, AC103563.4, AP000797.1, CXorf49, CXorf49B, AC027612.1, RPSAP60, PTP4A1P3, UPK3BP1, RP11-1085N6.1, SPMIP4, AC104634.3, RP11-337C18.4, OR9K1P, KRT18P5, TPMTP4, KCNT2, RP11-253M7.3, NDUFA5P4, ZNF583,
SNRPGP9, RPL15P1, MAOB, CNMD, H2AZP1, DPAGT1, NKAPD1, RPS3AP44, RP1-13D10.3, CNOT1, RP11-429P7.1, MNMIP1, NDUFA5P10, AF011889.5, AC009120.3, TRIM60P14, MPP3, STK11IP, CTC-455F18.3, ZFP1, BEND3P1, RP11-479A21.1, RP11-193I22.2, RBMS2P1, GS1-124K5.10,
NDUFA5P1, CHIAP3, RPSAP33, NANOS3, AC104308.2, CCT8P1, GNAT2, AHCYP3, RPL3P6, RPS27P27, TPMTP1, STAM, ZNF816-ZNF321P, RP11-12D24.6, TMED10P2, CKS1BP7, RP4-612C19.1, LMAN2L, DLX4, SLC30A7, RP4-654C18.1, STK16, BEND3P3, CTA-150C2.20, RP11-465I4.3,
SNRPGP3, MAPK14, EIF1P5, IMMP1LP1, HNRNPA1P68, ZC3H10, APOBEC3B, WDR41, RP1-121G13.3, RPL23AP21, IL9RP3, FAM27E3, AC079807.3, ACTG1P22, EIF3E, DRC2, MS4A15, TMLHE, LMBR1, STRN, OVOS2P, CRIP1P2, CXCL17, ADM5, CCDC25,
PHEX, ZNF727, CDH4, THAP8, WDR53, EXO5, CTD-2313N18.7, PAFAH1B2, XXBAC-BPG32J3.22, SETD9, RP11-318A15.7, FRMD6, FAM169A, SCAF8, HMGN2P28, INS, H2AZP5, RP11-151H2.3, CD44, FARSB, ITGB3BP, RP1-179P9.3, ADCY3, AC093166.4, RP11-329N22.2,
VAV3, RP11-829H16.5, HNRNPA1P28, RPS7P15, RP11-366M4.11, ARSDP1, CCT8, CBX3P7, CENPS, RPL21P1, FAM209B, B3GALNT1, FAH, TOP3BP1, RP11-548K23.11, IL1RAPL1, TRBV15, SLC35F2, NIP7P2, GLRX2, NGLY1, PLK2, ZNF602P, KCNMB3P1, KATNBL1P6,
MRPL19, TNPO1P2, RP11-453D16.2, MTBP, RCC2P4, AHI1, TIMM21, DENND4A, DIRAS3, RPL12P46, AP002414.1, RP11-288K12.1, FBP2, STAMBPL1, CYB5R1, C2orf15, RP11-927P21.11, PROSER2, SUMO2P2, AIFM1P1, IGKV2D-38, AQP7, ZXDA, TMEM135, IPO11,
CCNK, DARS2, UMAD1, RP11-576N17.6, OMD, RP11-599J14.2, CDV3, LRRC70, NUDT15, FAAH2, TOPORS, RSL24D1, ACVR1, EIF4E2P1, AC009022.1, TBC1D3P4, RP11-1084A12.1, MKNK2P1, RP4-730K3.3, FAHD2B, DDX18, RP11-216N14.5, TDG, VPS4A, ISCA2P1,
RNF212, MC5R, TIMM8A, ZNF729, PCGF5, ARRDC4, ZNF350, FAM177B, RARRES2P1, ALKBH8, CTD-2285G11.1, ADPRS, MPHOSPH6, UBL5P1, VN1R83P, RP1-224A6.8, MRPL57P8, RP11-417N10.5, YRDCP1, PIGB, RP11-128A6.3, RP11-883G10.1, CTD-2550O8.5, ZNF204P, SEC63,
TRMT5, CA1, EFS, ATP5PB, GOLGA6L3P, GABRR1, AC127070.1, COIL, UPK2, CDC7, EIF1P1, RSF1, RP11-756P10.3, TERF1P5, EML5, RP11-209D20.2, NIPSNAP3A, MARCHF10, C6orf89, RPL12P30, KLHL28, RPS27P26, AP000304.12, RP11-363E6.1, NOP58,
DONSON, RP11-1036F1.1, RP11-288D15.1, NPIPA2, FBXO3, HARS2, RP11-332O19.2, IQCH, DNAJC19P6, PEPD, ATP5PBP3, RP11-346J10.3, NIFKP8, FAM133A, MIS18A, PPAT, CLN8, AP000721.4, MESD, PPM1A, ZNHIT6, CNIH1, CYP3A7, AL137164.1, SHISAL2B,
DPF2, TOR1AIP1, PHB1P20, RP11-188P8.3, FRMD8P1, OR1D2, PSMA3, RPL12P25, OR10G6, SMAD3, TBCEL, MTND2P2, ABHD14A-ACY1, TIA1, OR2A15P, TP53BP1, SMURF1, TLDC2, NOL12, PSTK, RP11-436M15.1, C1GALT1C1L, AC011295.1, AC068831.11, CCNE1

Transcription factor: HSF2 (heat shock transcription factor 2)
